# PHLORIZIN

Organism: Homo sapiens
Source: Probes & Drugs

Targets (6):
- CELA1 (chymotrypsin like elastase 1): biochemical pActivity 4.0
- SLC5A1 (solute carrier family 5 member 1): biochemical pActivity 6.48
- SLC2A1 (solute carrier family 2 member 1): biochemical pActivity 4.64
- PLAU (plasminogen activator, urokinase): biochemical pActivity 4.1
- PRSS1 (serine protease 1): biochemical pActivity 4.05
- SLC5A2 (solute carrier family 5 member 2): biochemical pActivity 7.45
